GO term: enoyl-CoA hydratase activity
Species: Canis lupus familiaris
Database: Gene Ontology annotations
Description: Catalysis of the reaction: a 3-hydroxy-fatty acyl-CoA = a enoyl-CoA + H2O. This reaction usually occurs in the reverse direction, leading to the reduction of the double bound of enoyl-CoA in position 2 or 3. Specific reactions catalyzed include: a 4-saturated-(3S)-3-hydroxyacyl-CoA = a (3E)-enoyl-CoA + H2O and a (3S)-3-hydroxyacyl-CoA = a (2E)-enoyl-CoA + H2O.
Identifier: GO:0004300
Synonyms: 3-hydroxy-fatty acyl-CoA dehydratase; 3-hydroxyacyl-CoA dehydratase; short-chain enoyl-CoA hydratase activity
Parent terms: is a hydro-lyase activity
Child terms with annotated genes: 3-hydroxyacyl-CoA dehydratase activity (7)
Aspect: molecular function
Evidence codes: IBA biological aspect of ancestor; IEA electronic annotation

Genes annotated directly (6):
- AUH (AU RNA binding methylglutaconyl-CoA hydratase): enables, IBA; IEA
- ECHDC2 (enoyl-CoA hydratase domain containing 2): enables, IBA; IEA
- ECHS1 (enoyl-CoA hydratase, short chain 1): enables, IEA
- EHHADH (enoyl-CoA hydratase and 3-hydroxyacyl CoA dehydrogenase): enables, IEA
- HADHA (hydroxyacyl-CoA dehydrogenase trifunctional multienzyme complex subunit alpha): enables, IEA; IBA
- HSD17B4 (hydroxysteroid 17-beta dehydrogenase 4): enables, IEA

Further genes annotated to more specific terms (6):
HTD2, HACD2, HACD4, HACD1, CDYL, HACD3
